# BNC2 (basonuclin zinc finger protein 2)

Organism: Homo sapiens
Source: ChEA3 tissue library, endocrine glands
Content: genes co-expressed with the factor in samples of this tissue

Co-expressed genes (300):
FERMT2, DPYD, MUSK, AHR, HAPLN1, PPP1R3C, SRPK2, CPD, FBXO32, GNAT3, HMCN1, ARRDC3, CD70, STRIP2, USP37, AKAP9, GPNMB, PCSK1, MAGEC2, CRYZP1, TXNDC16, RP11-272L13.4, FAP, SYT1, ARHGAP5,
MKLN1, MAGEA12, OTOGL, RALGAPA1P1, H2BC17, HBP1, PTGS2, MDFIC, PTGER2, RP11-330M2.4, ZBTB10, MBNL1, CRYBG1, ZNF146, MCM7, ISL2, FGF14, SMCHD1, IFRD1, EGFL6, SEPTIN7P6, KRT75, LBP, ZNF398, NOTCH2NLA,
PTAR1, AC002429.5, MAGEA1, RPS6KA3, SUCLA2P2, FRYL, RP4-814D15.1, LAMP2, CDK14, SLC19A2, UHRF2, KRT12, SOCS4, RP11-1070B7.2, HNRNPA1P29, MAGEA9B, CSAG1, EPHA5, FAM111B, PNP, TFRC, ZNF805, RP11-959I15.1, CTDSPL2, NCR3LG1,
H3C7, H2AC11, DYRK3, ZBTB11, SMURF1, ZNF680P1, RBL1, BAZ1B, PPP1R12A, PCDH10, RAB8B, PCDH7, TET1P1, MYH13, SOS2, KRT18P54, PAGE5, RP11-225N10.3, RIMBP3C, PAGE2, RSU1P3, RLIM, ADAM17, CHD1, MTPN,
ZNF441, NOTCH2, REV3L, ZNF730, TSPAN8, MMP16, RBM15, AMD1, PTPRO, GNG12, TIPARP, RCOR1, HACD2, SERPINB5, NIPA2P1, KCTD9, RP11-406H23.5, STON2, RP11-30H9.1, PCDH20, MFAP3, RP1-106C24.1, RP11-1070B7.3, PSEN1, MED23,
H2AC16, BAZ1A, RP1-224A6.8, NAMPTP1, H3C1, RBM24, TNC, GPR3, RRN3, RP3-407E4.4, NAMPT, XRCC3, AC073091.2, RRAGD, RASAL2, MAGEA3, H4C14, NBPF26, MRPS18BP2, INSYN2A, MAGEA2B, H3C15, H3C14, TRPC4, KCNE4,
SHOX2, BAG4, ZNF700, H2AC15, RP11-272L13.2, DONSON, VCX3A, ZNF887P, NUFIP2, PPP3CC, KLHDC10, HIF1A, AK4, CFHR3, NUP153, ANKIB1, YWHAG, KLHL11, H3C13, PAQR3, CCDC18, GARRE1, PEAK1, ZNF394, TMEM196,
AP1S2, RP11-235P11.1, WDR36, HRK, ZNF627, LIN54, RAD17P2, H2BC5, RP11-950K24.2, RP11-259G18.2, SLC6A8, H2AC13, KB-226F1.4, RELL1, MAGEA2, FOXO3, AC004980.7, AC018463.4, XRCC2, LNPEP, KMT2E, ZNF644, MET, H4C8, ZNF442,
H4C4, MTND4P32, SPIRE1, H2BC9, ZNF184, THBS2, AC004980.10, RP11-560A7.1, H2AC6, SEMA3A, SGPP1, VMA21, H3C3, DSCR8, CTBP2P8, MYH4, COX6A1P2, NF1P4, ATP2B1, PHB1P12, RP11-680G24.4, MSH4, NUP205, PWWP2A, HDGFL1,
NCAPG2, ZNF460, AC012497.2, ZNF800, ZNF433, HES4, PDE12, TBX15, TNFAIP6, ADCY8, CXCL2, FEM1C, KHDRBS3, LIN7C, H1-4, FNDC3B, RAB9BP1, H2BP1, PTGER4, LCORL, C4orf46, RP11-665C16.1, RP11-160A9.3, SLC16A1, TENT5A,
CSPG4, CDK2, GCNT1P2, SBF1P1, DUTP2, ARIH1, ADAM20, OBP2A, ESYT2, ONECUT2, ADM, ZNF136, LYST, HELLS, PRUNE2, FBXL13, CELF1, FBXO30, H2AC21, CEND1, ZNF324, LPIN2, VCX3B, BRAF, ZNF468,
DIPK2A, ADAM21, KLC1, H3C8, CDK6, AC023128.2, MAGEA10, DSCR4, RPL31P58, ZNF808, NDUFB8P1, ATAD2, H3C10, H2BC13, RP11-335E8.1, CTB-152G17.5, ZSCAN22, NPAT, KRTAP19-1, ULBP3, DTL, RINT1, ZNF649, PVR, PDHA1P1
